Organism: Homo sapiens
Source: DrugCentral

Targets (7):
- GABRA1 (gamma-aminobutyric acid type A receptor subunit alpha1): positive allosteric modulator; mechanism of action; pEC50 7.47; ion channel
- GABRA2 (gamma-aminobutyric acid type A receptor subunit alpha2): positive allosteric modulator; mechanism of action; ion channel
- GABRA3 (gamma-aminobutyric acid type A receptor subunit alpha3): positive allosteric modulator; mechanism of action; ion channel
- GABRA5 (gamma-aminobutyric acid type A receptor subunit alpha5): positive allosteric modulator; mechanism of action; ion channel
- GABRB2 (gamma-aminobutyric acid type A receptor subunit beta2): positive allosteric modulator; mechanism of action; pEC50 7.47; ion channel
- GABRB3 (gamma-aminobutyric acid type A receptor subunit beta3): positive allosteric modulator; mechanism of action; ion channel
- GABRG2 (gamma-aminobutyric acid type A receptor subunit gamma2): positive allosteric modulator; mechanism of action; pEC50 7.47; ion channel

Compound: clorazepate
